# WAY-307134

Organism: Homo sapiens
Source: Probes & Drugs

Targets (5):
- MAPT (microtubule associated protein tau): biochemical pActivity 5.15
- CAWG_05553: cellular pActivity 6.05
- KDM4E (lysine demethylase 4E): biochemical pActivity 4.55
- LMNA (lamin A/C): biochemical pActivity 4.65
- RORC (RAR related orphan receptor C): biochemical pActivity 4.95
